Organism: Homo sapiens
Source: miEAA, GO Annotations indirect mature

microRNAs (6):
hsa-miR-1-3p hsa-miR-206 hsa-miR-21-5p hsa-miR-30a-5p hsa-miR-335-5p hsa-miR-877-3p

microRNA set: glycerol-3-phosphate dehydrogenase (quinone) activity (GO:0004368)
